Relations of Homo sapiens PKNOX1 in curated interaction databases, through Pathway Commons

PKNOX1 interacts with ACOT7 (IntAct/BioGRID) [PMID 28514442, 33961781]; ACTB (IntAct) [PMID 17623278]; ANKRD49 (IntAct) [PMID 35914814]; APC (IntAct) [PMID 35914814]; APP (BioGRID) [PMID 21832049]; ARL13B (IntAct) [PMID 35914814]; AURKB (BIND) [PMID 12520008]; BAIAP2 (IntAct) [PMID 35914814]; BEX4 (IntAct) [PMID 35914814]; BLOC1S5 (IntAct/BioGRID) [PMID 32296183]; BORCS6 (IntAct/BioGRID) [PMID 32296183]; BRD2 (IntAct) [PMID 35914814]; C1S (IntAct) [PMID 35914814]; C5orf24 (IntAct/BioGRID) [PMID 28514442]; CAPRIN1 (IntAct) [PMID 35914814]; CCDC120 (IntAct/BioGRID) [PMID 28514442, 33961781]; CMYA5 (IntAct) [PMID 35914814]; EEF1A2 (IntAct) [PMID 35914814]; ESR2 (BioGRID) [PMID 29509190]; EXOC7 (IntAct) [PMID 35914814]; FAM110B (IntAct/BioGRID) [PMID 32296183]; FHL2 (IntAct/BioGRID) [PMID 32296183, 33961781]; FIBP (IntAct) [PMID 35914814]; FMNL2 (IntAct) [PMID 35914814]; GAS7 (IntAct) [PMID 35914814].
PKNOX1 interacts with HMGB2 (IntAct/BioGRID) [PMID 25416956, 31515488, 32296183]; HOXA1 (BioGRID) [PMID 9582372]; HOXB1 (BIND/HPRD) [PMID 9482740, 12520008]; HOXB6 (HPRD) [PMID 7729685]; HOXB7 (HPRD) [PMID 9366523]; HOXD9 (HPRD) [PMID 9079695]; ITGB3BP (IntAct) [PMID 35914814]; KIF1A (IntAct) [PMID 35914814]; KIF1B (IntAct) [PMID 35914814]; KLF11 (IntAct) [PMID 32814053]; MACF1 (IntAct) [PMID 35914814]; MEIS1 (HPRD) [PMID 10373562]; MEIS2 (IntAct) [PMID 19559479]; MINK1 (BioGRID) [PMID 35271311]; MN1 (BioGRID) [PMID 31839203]; MOV10 (BioGRID) [PMID 22658674]; MPP3 (IntAct/BioGRID) [PMID 32296183]; MYOD1 (HPRD) [PMID 10471746]; MYOG (HPRD) [PMID 10471746]; NRIP1 (IntAct) [PMID 35914814]; NUP58 (IntAct/BioGRID) [PMID 32296183, 32814053, 35914814]; PARP1 (BioGRID) [PMID 35271311]; PAX6 (BioGRID) [PMID 11069920]; PBX1 (BIND/IntAct/BioGRID/HPRD) [PMID 9482740, 10471746, 10654609, 12520008, 19559479, 20211142 and 6 more]; PBX2 (IntAct/BioGRID/HPRD) [PMID 9482739, 19559479, 26186194, 28514442, 33961781, 35914814].
PKNOX1 interacts with PBX3 (IntAct) [PMID 19559479, 35914814]; PBX4 (IntAct/BioGRID) [PMID 26186194, 28514442, 32296183, 33961781]; PCNA (BIND) [PMID 12520008]; PDX1 (BIND) [PMID 12520008]; PFDN2 (IntAct) [PMID 35914814]; POU2F1 (BIND/BioGRID) [PMID 12520008, 15138251]; PRSS3 (IntAct) [PMID 35914814]; RAB11FIP4 (IntAct) [PMID 35914814]; RFX3 (IntAct/BioGRID) [PMID 20211142]; RNF40 (IntAct) [PMID 35914814]; SAR1B (BioGRID) [PMID 26186194]; SHOX (BioGRID) [PMID 33961781]; SPTBN1 (IntAct) [PMID 35914814]; STAT1 (IntAct) [PMID 35914814]; STAT6 (IntAct) [PMID 35914814]; SYNM (IntAct) [PMID 35914814]; TBX5 (BioGRID) [PMID 35182466]; TCF3 (HPRD) [PMID 10471746]; TCOF1 (IntAct) [PMID 35914814]; TET2 (BioGRID) [PMID 30404004]; TFAP4 (BioGRID) [PMID 19505873]; TLX1 (HPRD) [PMID 11342305]; TRAF1 (IntAct/BioGRID) [PMID 28514442, 33961781]; TRIM59 (IntAct) [PMID 35914814]; TTC3 (IntAct) [PMID 35914814].
PKNOX1 interacts with UBR1 (BioGRID) [PMID 33229537]; VPS16 (IntAct/BioGRID) [PMID 26186194, 28514442, 33961781]; VPS33A (BioGRID) [PMID 26186194]; VPS37C (IntAct/BioGRID) [PMID 25416956, 31515488, 32296183]; VWA5A (IntAct/BioGRID) [PMID 28514442, 33961781]; WIZ (IntAct) [PMID 35914814]; ZBTB3 (IntAct/BioGRID) [PMID 20211142].